# protein folding chaperone

Organism: Canis lupus familiaris
Source: Gene Ontology annotations
Aspect: molecular function
Evidence codes: IBA biological aspect of ancestor; IEA electronic annotation; ISS sequence or structural similarity

Binding to a protein or a protein-containing complex to assist the protein folding process.

Genes annotated directly (3):
- CCDC47 (coiled-coil domain containing 47): contributes to, IBA | enables, IEA
- HSPB1 (heat shock protein family B (small) member 1): enables, ISS
- WDR83OS (WD repeat domain 83 opposite strand): enables, IEA; IBA

Genes annotated directly: enables, IBA (15):
DNAJB3, HSPA9, TTC9C, PSMD9, CDC123, HSPA2, LOC611528, PBDC1, LOC119873859, HSPA14, HSPA1A, A0A8I3PNP8, DNAJB6, A0A8I3PMI5, A0A8I3Q729

Genes annotated directly: enables, IBA; IEA (14):
A0A8I3ML28 A0A8I3MW62 A0A8I3NYV8 A0A8I3RU47 A0A8I3RUT4 FKBP8 LOC102152612 LOC106559685 LOC119877695 LOC484977 LYRM7 RIC8A RIC8B TSC1

Genes annotated directly: enables, IEA (23):
- PDIA3 (protein disulfide isomerase family A member 3)
- HSPA5 (heat shock protein family A (Hsp70) member 5)
- PDCL3 (phosducin like 3)
- A0A8I3NEA6
- PFDN2 (prefoldin subunit 2)
- CCT3 (chaperonin containing TCP1 subunit 3)
- CLGN (calmegin)
- CCT5 (chaperonin containing TCP1 subunit 5)
- CCT6A (chaperonin containing TCP1 subunit 6A)
- DNAJB8 (DnaJ heat shock protein family (Hsp40) member B8)
- CCT6B (chaperonin containing TCP1 subunit 6B)
- HSP90AA1 (heat shock protein 90 alpha family class A member 1)
- AHSA1 (activator of HSP90 ATPase activity 1)
- HSPB6 (heat shock protein family B (small) member 6)
- CALR (calreticulin)
- DNAJB1 (DnaJ heat shock protein family (Hsp40) member B1)
- TCP1 (t-complex 1)
- CCT4 (chaperonin containing TCP1 subunit 4)
- ZMYND10 (zinc finger MYND-type containing 10)
- CMC1 (C-X9-C motif containing 1)
- TTC9 (tetratricopeptide repeat domain 9)
- CALR3 (calreticulin 3)
- A0A8I3NB96

Further genes annotated to more specific terms (23):
- A0A8I3MH27
- A0A8I3MLU2
- A0A8I3MWT2
- A0A8I3N9I8
- A0A8I3NEG4
- A0A8I3NHK3
- A0A8I3NL51
- A0A8I3P5Z4
- A0A8I3PC85
- A0A8I3PR24
- A0A8I3PZH8
- A0A8I3QHB2
- CCT2 (chaperonin containing TCP1 subunit 2)
- CCT8 (chaperonin containing TCP1 subunit 8)
- CCT8L2 (chaperonin containing TCP1 subunit 8 like 2)
- HSP90AB1 (heat shock protein 90 alpha family class B member 1)
- HSP90B1 (heat shock protein 90 beta family member 1)
- HSPD1 (heat shock protein family D (Hsp60) member 1)
- LOC100686930 (T-complex protein 1 subunit beta-like)
- LOC119876513 (T-complex protein 1 subunit eta-like)
- LONP1 (lon peptidase 1, mitochondrial)
- TOR1A (torsin family 1 member A)
- TRAP1 (TNF receptor associated protein 1)

Identifier: GO:0044183
Synonyms: protein binding involved in protein folding
Parent terms: is a molecular_function
Child terms with annotated genes: ATP-dependent protein folding chaperone (30)
